# inositol-1,5-bisdiphosphate-2,3,4,6-tetrakisphosphate 1-diphosphatase activity

Organism: Candidozyma auris
Source: Gene Ontology annotations
Aspect: molecular function
Evidence codes: IEA electronic annotation

Catalysis of the reaction: 1,5-bisdiphospho-1D-myo-inositol 2,3,4,6-tetrakisphosphate + H2O = 5-diphospho-1D-myo-inositol 1,2,3,4,6-pentakisphosphate + phosphate + H+.

Genes annotated directly (2):
- B9J08_001297: enables, IEA
- B9J08_002070: enables, IEA

Identifier: GO:0052846
Synonyms: inositol 1,5-bisdiphosphate 2,3,4,6-tetrakisphosphate 1-diphosphatase activity; inositol 1,5-bispyrophosphate 2,3,4,6-tetrakisphosphate 1-pyrophosphatase activity
Parent terms: is a inositol bisdiphosphate tetrakisphosphate diphosphatase activity
